Ohdo syndrome
Rattus norvegicus, Alliance of Genome Resources disease annotations

A syndrome that is characterized by blepharophimosis, ptosis, dental hypoplasia, hearing impairment and intellectual disability.

Identifier: DOID:0060289
Synonyms: Blepharophimosis Syndrome Ohdo Type; mental retardation, congenital heart disease, blepharophimosis, blepharoptosis and hypoplastic teeth; Ohdo Blepharophimosis syndrome; Ohdo-Madokoro-Sonoda syndrome; tetra-amelia, ectodermal dysplasia, and lacrimal duct abnormality
Parent terms: is a ptosis; is a blepharophimosis; is a intellectual disability; is a congenital heart disease; is a ectodermal dysplasia; is a syndrome; is a Ectromelia
Child terms with annotated genes: Ohdo syndrome, SBBYS variant (1)
Evidence codes: IEA electronic annotation

Associated genes (1):
- Med12 (mediator complex subunit 12): implicated via orthology, IEA based on MED12 (Hsa)

Further genes annotated to more specific terms (1):
- Kat6b (lysine acetyltransferase 6B)
